GO term: nascent polypeptide-associated complex
Species: Caenorhabditis elegans
Database: Gene Ontology annotations
Description: A heterodimeric protein complex that can reversibly bind to ribosomes, and is located in direct proximity to newly synthesized polypeptide chains as they emerge from the ribosome.
Identifier: GO:0005854
Synonyms: NAC; NACA
Parent terms: is a protein-containing complex; part of cytoplasm
Aspect: cellular component
Evidence codes: IBA biological aspect of ancestor; IEA electronic annotation; NAS non-traceable author statement

Genes annotated directly (2):
- icd-1 (Transcription factor BTF3 homolog): part of, NAS PMID:22957041; IBA
- icd-2 (Nascent polypeptide-associated complex subunit alpha): part of, NAS PMID:22957041; IEA
